Organism: Aspergillus nidulans FGSC A4
Source: Gene Ontology annotations
Aspect: biological process
Evidence codes: IMP mutant phenotype

Genes annotated directly (1):
- ANIA_00387 (deoxyribodipyrimidine photo-lyase PHR1): acts upstream of or within, IMP PMID:18495868

GO term: cellular response to UV-A
Any process that results in a change in state or activity of a cell (in terms of movement, secretion, enzyme production, gene expression, etc.) as a result of a UV-A radiation stimulus. UV-A radiation (UV-A light) spans the wavelengths 315 to 400 nm.
Identifier: GO:0071492
Synonyms: cellular response to UV-A light stimulus; cellular response to UV-A radiation stimulus; cellular response to UVA light stimulus; cellular response to UVA radiation stimulus
Parent terms: is a cellular response to UV; is a response to UV-A
